Compound: PD243108
Species: Homo sapiens
Database: Probes & Drugs

Targets (4):
- CSNK2A1 (casein kinase 2 alpha 1): biochemical pActivity 6.43
- CSNK2A2 (casein kinase 2 alpha 2): biochemical pActivity 6.43
- CSNK2A3 (casein kinase 2 alpha 3): biochemical pActivity 6.43
- CSNK2B (casein kinase 2 beta): biochemical pActivity 6.43
